Blood vessel cell, Skin
Mus musculus, CellMarker 2.0

Papers: Tracing the origin of hair follicle stem cells. Nature 2021 (PMID 34108685)
Tissue: Skin
Condition: normal

Marker genes (5):
- Dll4 (delta like canonical Notch ligand 4): experiment (PMID 34108685)
- Kdr (kinase insert domain protein receptor): experiment (PMID 34108685)
- Fit4: experiment (PMID 34108685)
- Tek (TEK receptor tyrosine kinase): experiment (PMID 34108685)
- Pecam1 (platelet/endothelial cell adhesion molecule 1): experiment (PMID 34108685)
